HEY1 (hes related family bHLH transcription factor with YRPW motif 1)
Homo sapiens, TFLink, small-scale evidence

Targets (7):
- ACTA2 (actin alpha 2, smooth muscle): chromatin immunoprecipitation assay, inferred by curator [GTRD, TRRUST]; PMID 29087512, 27924024, 18239137
- BMP2 (bone morphogenetic protein 2): inferred by curator [TRRUST]; PMID 21945409, 29087512
- GATA4 (GATA binding protein 4): chromatin immunoprecipitation assay, inferred by curator [GTRD, TRRUST]; PMID 16199874, 29087512, 27924024
- GATA6 (GATA binding protein 6): inferred by curator [TRRUST]; PMID 16199874, 29087512
- KDR (kinase insert domain receptor): inferred by curator [TRRUST]; PMID 18694572, 29087512, 16782059, 17028039
- OCLN (occludin): chromatin immunoprecipitation assay, inferred by curator [GTRD, TRRUST]; PMID 29087512, 27924024, 17028039
- PROX1 (prospero homeobox 1): chromatin immunoprecipitation assay, inferred by curator [GTRD, TRRUST]; PMID 29087512, 27924024, 22719258
